# ZNF107 (zinc finger protein 107)

Organism: Homo sapiens
Source: ChEA3, GTEx co-expression library
Content: the 300 genes whose expression follows the factor's most closely across GTEx samples

Co-expressed genes (299):
CEPT1, PARP15, BLK, FCMR, TNFRSF13C, LINC01215, ZC3H12D, HLA-DOB, GVINP1, CD79A, SP140, CCR6, LINC00926, CNR2, IRF8, TMEM156, MAP4K1, HCP5, LINC00426, PLCG2, TLR10, NLRC5, WDFY4, CASP2, MS4A1,
LINC01480, CD19, RHOH, TNFAIP8, STAP1, SLAMF6, CD27, TMC8, FCRLA, BANK1, PSD4, NUP210, BTK, MOB1A, CLEC2D, CD79B, VHL, PAX5, INPP5D, ZNF101, POU2AF1, VPREB3, STK4, POU2F2, NLRC3,
DOCK2, NAPSB, FCRL5, DENND2D, PTPN6, IRF5, MIS18BP1, SPG11, DOCK8, FCRL1, IKZF3, CARD11, MCM5, AIM2, SYK, NPAT, SPIB, CIITA, BMF, DCLRE1C, TYK2, LAX1, CD180, TRIM22, LINC01781,
TRAF3IP3, CSK, FCRL2, CAPZA1, NIBAN3, SIT1, KLHL6, CD37, LINC00996, IRAG2, ITGA4, APOBEC3D, P2RY10, GRAP, SASH3, FAM30A, TENT2, SCIMP, CD52, CYTH1, P2RY8, PLEKHF2, TMC6, PTPN22, LRRK1,
TTC24, BLNK, IKZF1, ARHGEF1, PSMB8, TAP1, LPXN, ELF1, HLA-DOA, ARHGAP30, UNC93B1, ZNF217, CR2, CD1C, HLA-DMB, SLFN13, CD84, DCP2, PIK3CD, MAP3K1, CERKL, BTLA, CLECL1, ADPGK, KDM2B,
BTN3A2, TOPBP1, DAPP1, RNF44, CRLF3, HLA-F, PTPRCAP, RASAL3, MITD1, SP140L, ATP2A3, EDEM1, CD48, GPR174, HSH2D, RESF1, TNFRSF13B, RABEP2, PIM2, TMPO, CD22, IRAK4, NCOA3, ITGB7, LINS1,
BUB3, MSL2, ACAP1, DRAM2, CCDC88C, STK17B, APOBEC3F, RAD18, TRIM14, DENND1C, TET2, TCL1A, ZNF589, CLEC17A, IL24, ADGRG5, LMNB1, ANKRD49, NUP50, SP100, IKBKB, CCR7, RHBDF2, GRK2, FGD2,
BORA, NIN, RNF213, PSMB9, ZNF430, LY75, SLAMF7, CCR9, DGUOK-AS1, NEK8, P2RX5, LIG1, LY86, TTF2, PSMB8-AS1, TAP2, BFSP2-AS1, ATAD5, FCRL4, SPN, DGKA, DEF6, APOBEC3G, SEPTIN6, PATL2,
NCAPD2, ZNF296, TLR6, TEC, ANKRD13A, LILRB1, CD53, CASP8, IRF4, SP110, PNOC, RCC2, CDK12, CXorf38, FDXACB1, ZNF92, TRIM25, IL2RA, MCOLN2, CDC42, POLD1, PTBP3, ADCY7, REL, BTN2A2,
QTRT2, BFSP2, BATF, UBE2J1, PARVG, LSM8, BTN3A1, MSL3, RUBCNL, MIR5195, GPR132, ZNF66, ZNF317, ZNF700, LYN, SAILR, OAS2, TNFRSF17, MAN2B1, TP53, PRAMENP, IL16, SINHCAF, NCKAP1L, CORO1A,
ISG20, TAPBP, MRE11, ADAR, STAT6, TASL, ARHGAP45, LINC00649, RCSD1, ATG16L2, NFKBIE, ALG6, TCF19, CD74, ZNF292, SLFN12L, PIK3AP1, NFE2L3, ZCCHC7, LINC02422, HNRNPD, BRWD3, ATP13A1, TLR7, BAZ1A,
MGME1, PRKD2, HLA-DRA, AKNA, LINC00954, RNASET2, TIFA, ZNF267, ACAP2, MYBL2, PARP8, MFNG, ZBTB24, IL21R, MOB3A, NUP205, OSBPL3, SAMD9L, TMEM131L, NFKB1, ZNF675, EMB, MYO1G, PSME1
